# JJN3

Organism: Homo sapiens
Source: Harmonizome dataset CCLE Cell Line Gene Expression Profiles
Set type: cell line
Association: gene-cell line associations by differential expression of gene across cell lines
Measurement: gene expression by microarray

cell line derived from haematopoietic_and_lymphoid_tissue (Cancer Cell Line Encyclopedia)

High expression (895):
ZC3H3, EDC4, ADAM5, KCNK13, CALN1, FMNL1, SKIC2, TMEM132E, NELFE, PAX1, CSNK2B, KIF22, DXO, NCDN, SF3A2, ENKD1, PMVK, DDX28, SLC35A4, PYGO2, MECR, EEFSEC, L3MBTL2, NPRL2, SLC25A20,
PELP1, LPXN, THAP11, CENPT, ACOT8, LSM2, VPS11, NEU1, PEX6, EHMT2, CTC1, DUS2, VARS1, STRIP1, MCM3, POU2AF1, POU2AF3, NDUFAF3, CRYBB1, GAS8-AS1, CD320, SKA1, TIMM44, LIG3, LY6G5C,
GLI4, MAGI2, LENG9, USP19, INTS5, PUF60, KIAA1328, APBA3, CLEC7A, VPS28, NECAP2, PBXIP1, H2BW2, ZNF324B, RNF40, MDC1, BUD23, LRRC14, MPLKIP, TADA2B, CYC1, RHPN1, ATF6B, ZNF747, HLA-DQB1,
MAN1A1, RTN4RL2, CBS, PEX16, SRCAP, USE1, LOC100130964, ABCC13, HGF, ZNF76, DDX41, BAG6, JRK, INSIG1, RECQL4, MXD3, IL2RG, RNF123, ELMO1, CHRNA5, ANKRD23, AARS1, GRK6, KAT5, DHX34,
PHGDH, MCM5, ANKRD13C-DT, WFDC8, SREBF2, ABCC10, IGKC, AURKB, GPR108, RRM2, ST3GAL1, DCPS, ATP8B2, SMCP, TOP1MT, MACROD1, MED12, WDR74, HIRIP3, UBTF, SLC9A9, P4HTM, SUGP1, LOC401463, ZMAT5,
HLA-DQB2, WHR1, B3GAT3, DNPH1, FBRS, PIH1D1, LIN37, MRPS18A, TMEM42, PRR14, TMEM258, CPLANE2, RXRB, GCDH, BCKDHA, CUTA, TMEM143, AKAP8L, IL32, CCDC61, TRIM40, IGFLR1, SCAMP3, ACAD9, NUP210,
C8orf33, NAPA, UCMA, ARHGAP10, VPS72, MBTPS1, OR10A3, SNX18, CPSF1, HROB, SNU13, TIGIT, HLA-DQA1, WHRN, DPAGT1, NDUFA2, ASF1B, XRCC1, RGS9BP, SUMF2, ANKRD12, COMMD5, SZT2, DAZAP1, NICN1,
GPATCH3, JAKMIP1, HINFP, BCAT2, STX5, CCDC9, SUN2, NPB, SETDB1, NDUFS7, SYNGR2, PKMYT1, ZBTB9, BMP6, TMEM179B, BAP1, GPAA1, TNFRSF1B, RHPN1-AS1, TRAPPC9, TMEM255A, CXXC1, SLC37A4, OR2S2, PSKH1,
PFDN6, SYCP3, TMEM175, CCR10, CEACAM21, EXOSC5, EML3, ZNF276, SLC1A5, YARS1, USP21, NOC4L, DCAKD, SNRPC, RFT1, ABHD16A, XTBD1, ZFYVE28, BTN2A2, NELFA, COL19A1, LMAN2, GTPBP1, BORCS6, COL24A1,
ADAM20, H2AX, MTHFSD, RBM42, PRPF8, PSMB10, WWP2, RPL8, ALKBH3, CLPTM1L, CORO1A, CLIC1, CGREF1, BCKDK, MAF, CORO7, CNTN5, OLIG1, TENT5C, FLJ31104, CECR2, MCM2, PSMB6, KCTD2, FEM1A,
ZNF524, HMGB4, ARHGAP4, SLC47A1, TIGD5, POLA2, CTDP1, ARNT, CAMKMT, HPDL, MRPS18B, CABLES1, ABT1, NMT1, CCDC97, ECH1, TONSL, NFKB2, RBM15B, RNF214, CDYL, TIFA, HSF1, ATP13A1, AMBRA1,
HLA-DRB1, PQBP1, TUFM, SLC22A12, KLHDC3, DERL3, OGFOD3, KAT8, ECI1, PXDNL, SCNN1B, UBIAD1, NFKBIL1, SLC38A9, TNFRSF18, ZZEF1, TAPBP, RASSF4, NXF1, FKBPL, ST8SIA2, GRIK4, TPGS2, PES1, VPS26B,
ELAC2, TRIM26, PI4KB, NKD2, GAS2, GLB1L2, ATXN7L2, PPP2R5D, LIMD1, NDUFV1, C6orf89, SLC6A9, ZNF34, CCR2, CCDC60, COPE, HIKESHI, LDLRAP1, LOC646762, DHX8, TRIM48, RPN1, AMPD1, INO80E, RAF1,
RNF32-DT, KIF21B, SPATC1L, U2AF1L4, SIRT6, GARS1, RRP1, HCG11, RAB37, TCN2, PRPF3, ANKRD27, SRPRA, RASSF5, ZFTRAF1, NKX3-2, CDKN2C, PUSL1, IMPDH2, UBAP2L, TBC1D10B, HBB, RPUSD4, ASCL3, KRTCAP2,
ZBTB3, PAAF1, IK, ASB11, ZNHIT2, PSENEN, PNKP, WDR7, CD8B, GLIS1, ACD, PARS2, MGC15705, ORAI2, PYCR3, ATRIP, ZNF408, PEX14, RPUSD3, IL12RB1, PMCHL2, HDHD5, TMEM161A, TLL1, HOMER3,
NRG2, PPOX, BOLA1, PPP4C, SUPT6H, FBXW9, ZBTB22, PIM2, CYRIB, HYOU1, PAXIP1, CHRNE, TMUB1, MRPL2, ACAD8, CAV3, E2F2, DEDD, INTS15, CETN1, CCR1, ADAMTS17, ZMIZ2, MAZ, CASC3,
HMCN2, CD200R1, SLC9B1, HSD17B8, TIMM8B, LOC400794, HARBI1, HAX1, DHX16, CLPP, EIF4EBP1, SARS1, CFAP65, MSRA, EXOC3, ABHD14A, ATP5F1D, ADORA2A, RNASEH2A, NLRP13, HSDL1, EIF3D, ATG13, REXO6P, HERPUD1,
ZPR1, RBFA, OTUB2, PROK2, POC1A, XIRP1, NCAPD3, FLCN, TMEM64, ABCF2, REPIN1, MBD1, TRMT2A, SLC1A4, GCAT, ALG3, DDX51, CD247, LOC100129104, NCKIPSD, DPF2, VKORC1, UNC13C, LINC01547, MINDY1,
LOC729173, TATDN2, TBC1D17, ARIH2OS, SNAI3, TCP11, SART1, ARHGAP6, SF3A1, CDIPT, ADAMTS12, TMEM218, CELA3B, GPRC5D, SLIT1, KCNA3, HAP1, LENG1, FLT3LG, JSRP1, SLC43A1, ATAD3A, SPCS1, SCGB1C1, LOC100507316,
KLF2, CHAC1, RPA3, PEX11B, POLR1G, AP1B1, TRNAU1AP, DEFB123, ACSF3, TLCD5, DECR1, UBE2QL1, YPEL3, INPP5K, SELENOH, DCAF8, XPO5, KTI12, MAP2K7, HMGN4, SHARPIN, TFAP4, TIMM17B, WFDC6, ELL,
GPT2, NNT, FBXO31, SHISAL2A, SLC25A11, OXCT1, MLYCD, SEPTIN4, ITGB7, HMGCL, C11orf71, DGAT2, ZNF16, MICOS13, GPANK1, KDM8, PLEKHG4, CYB561D1, TXN2, TOR3A, IFI30, POLDIP2, MUTYH, KLC4, DPY19L1,
POLR1H, CD74, KHDC1, TKTL1, PRSS21, SH2D1B, LOC728743, NEURL2, LCT, SNX29, MYBL2, TSHR, ARID5A, CHPT1, MON1A, FBXL7, TMEM160, CSNK1G2, SNX17, PLA2G2E, USF2, DNAJC30, RAB28, MRPL36, BORCS8,
NCAPH2, ZNF580, NSMCE2, PPBPP2, COG4, LOC100507670, CHODL, ZNF282, NDUFS2, PRUNE1, FARSA, C11orf96, BHLHE22, TMCO4, SF3B2, GRINA, ZSCAN22, CD2BP2, MRPL4, CHRM4, RGS8, MRPL45, DOT1L, GSDMD, HADH,
RASAL3, NOSIP, GFOD2, ITGAL, MIF4GD, PM20D1, VPS16, ACTL10, TARS2, PHF21A, MLX, GINS4, VAMP2, THYN1, ZNF764, YIF1A, DDB1, CD1E, SLC6A3, RERGL, OXLD1, DEF6, TMEM208, FLJ16779, IFI27L1,
WIPI2, SIRT2, KCNJ4, PTH2, CCDC106, LTF, SMAD1, SMAP2, MKS1, WDR46, MYC, UBQLN3, SLC30A3, NFRKB, C19orf73, DHPS, POLD1, STPG4, WDTC1, RGS14, BHLHE23, DDX39A, TMEM101, DAZL, COMMD3,
CDT1, FCGBP, NFKBIE, MGC12916, STK11, SLC6A18, ABCG4, CCT6B, API5, MTRR, TOM1, GEMIN7, CTLA4, SMARCA2, TNFRSF17, WDR83, ATP1A1-AS1, PPP2R1B, FRMD8, NUP62, SRA1, LINC00528, NOB1, CENPM, LPIN1,
TUBB, PINX1, TPO, CFAP68, GOLPH3, BICRA, EIF4ENIF1, IFRD2, NFE2L1, B3GALT6, RAP1A, TAB1, NAPRT, MAF1, TBL3, MZB1, PRCC, SAE1, VPS25, MYOM2, JAK3, COLGALT2, STK32B, KCNH5, SLC7A6OS,
RNF208, WDR83OS, ZC3H18, TSC2, TRIM27, MPND, LIG1, STYXL1, KIAA2013, SND1, PET100, CCNO, TSEN15, PTDSS1, CCHCR1, MMACHC, ZCCHC3, LCNL1, LY6G6F, MUL1, MRPS30, CPQ, ZNF48, FAM114A2, MGAT5,
DHRS7C, C6orf136, GPR63, ZSWIM3, TRAPPC4, ADARB2-AS1, ABCF3, TRIM65, INTS1, PSMG4, LOC730236, SF3B4, MYRF-AS1, DPM3, GPR62, NOTCH2, PPIE, GNAS-AS1, ENOSF1, FAM241A, CDKL5, HBD, CHEK1, FARS2, DNAJC1,
SDHAF1, HBG2, RFC2, TMEM186, HLA-G, IRF2, THOC5, MAT2B, HADHA, CA10, SERPINA6, SEC14L3, AAR2, RALY, IRF5, MORC1, SLC7A6, EIF3G, POLR2G, LINC02912, NOC2L, MLC1, ANAPC2, NCSTN, FCHO1,
WIPF2, DEPP1, ESS2, GATAD2B, FANCF, CTNS, CYP2C19, JCHAIN, EMC1, METTL26, RAVER1, SSU72, ATPAF2, NLE1, CLIC2, KPLCE, ACAP3, NDUFA7, TMEM94, TBCC, DENND2C, PARD6A, IGF1, DHX38, CNOT6L,
BTG2, DCLRE1B, UCK2, CNDP2, XAB2, CRX, PLK1, PRKD2, ZFAND2B, RUVBL2, PRKDC, IGSF10, RFXANK, FCSK, TRIM47, RGS6, EEF1D, RAB8A, CNR1, RFX5, TNFRSF13B, ZNF691, NFKB1, OR10A4, C8orf82,
AGK, MED28, ADCK5, IGHE, FOXK1, IFNAR2, CPSF7, GEMIN4, PRMT7, FOXO3, TERF2IP, CMTR1, ANKRD46, TP53I13, DBNL, SIGLEC7, LILRP2, MESP2, NDUFA13, LRRC52, LOC339352, TMEM132C, TRAV25, OPTC, LOC644794,
DAP3, PTGR3, NUMA1, MYH8, GALNTL5, PLA2G2D, CCDC167, ARMC6, GET3, FANCE, RSPH6A, THEMIS, CCL4, FOXR1, FAM53C, POLR3C, PPP1R11, TIRAP, GRWD1, LOC100289098, NPW, TFIP11, LOC100130357, UCN3, PTBP1,
MAFG-AS1, STX8, CSHL1, CCL11, TMEM222, NR1H2, HBBP1, GFER, PNPLA5, LINC00112, SLC9B2, SLC29A1, CACTIN, HTR1A, BTN3A2, DHX30, FDXACB1, FECH, RNF26, SPMIP9, CTAGE1, GAK, EPCIP, MCM7, OSBPL7,
PSKH2, IFT122, JAZF1, PAF1, RTN4RL1, INTS12, VSIG4, VIPAS39, SMARCD2, PHF13, NOP56, NUDCD3, LYVE1, LRRC47, CLEC1A, CIMIP1, LAX1, EIF3B, G6PC3, NLRP11

Low expression (261):
BAZ2B, ACER3, TASOR2, STRN3, LCOR, PIK3C2A, PRXL2C, HECTD1, ZNF638, IDH1, GMFB, SLC11A2, AHCTF1, AK1, ORC4, ACSL3, RANBP2, ACVR1B, SANBR, RAB1A, DYNC2LI1, MON2, CCNYL1, ZNF460, HACD3,
IWS1, MAP4K5, PRPF40A, JMJD1C, SCYL2, MCFD2, USP47, BTBD8, CAND1, TSNAX, CEP290, ATRX, RIF1, SSB, WASHC4, CALM2, MAGEF1, SPRED2, EIF2AK2, EIF2AK4, IFT88, NBEAL1, KTN1, SPIN1, NEMF,
COPB1, VPS26A, RSRC2, HSP90AA1, TGFBR1, QSER1, VCL, KIF5B, NAA35, UTP14C, MORF4L2, ZNF326, RPE, TMTC3, TNPO1, SCAF11, RLIM, PTPN4, XIAP, CLIP1, TRIP11, PTPN12, EHBP1, EEA1, DENR,
CTTNBP2NL, TMEM263, TYW5, ABITRAM, RTKN, TDRD7, FBXO3, ARHGAP12, ZBTB41, TP53BP1, ETAA1, USP8, SH3BP5, RPAP3, FLG, C1orf198, YIPF6, ATP2B1, RBM41, CHML, GPR137B, VEZT, DNMBP, HIF1A, MBOAT2,
CNOT2, CETN2, CHM, UBTD1, NUDT15, MAP4K4, CAPRIN2, ATG14, LLPH, CALCOCO2, MAP4K3, PGRMC1, TMEM181, TAF1A, CACUL1, BCCIP, CORIN, ZNF148, ACBD3, PPIG, SRBD1, ZNF792, LINC00319, ZDHHC17, SAR1A,
LDAF1, SLK, KATNBL1, USP9X, NUCB2, ANO10, MNS1, MOSMO, USP32, ZNF195, DNM1L, GCC2, TAOK1, TMEM9, SMYD2, LINC00525, PIERCE1, CTBP2, SMURF2, C1orf220, BCLAF3, TSPAN17, PKN2, GGPS1, SYPL1,
ZSCAN5A, AKAP9, KRR1, SPDYE1, ETV5, DPP8, BROX, EVI5, TSPYL6, MIR3682, ANKIB1, PGBD3, ABCA8, CCNT2, RRP15, SLF1, BCLAF1, REL, DYRK2, CWC22, ECT2, XPO1, GOLGA5, WASL, IFNGR1,
SAMD8, ATP1B1, GLCE, SMIM20, NAA25, RAB15, TMEM245, EPB41L5, REV1, POMT2, POLR2A, ZNF77, PNLIPRP2, FKBP3, CDRT15L2, CUL2, FASTKD2, TMEM44, ELP1, FOXP1-IT1, GPC2, CEBPZ, RC3H2, ZDHHC20, TRMT61B,
CCSER2, ARID4B, GDAP1, CD99, STXBP1, SLC26A4, ATG16L1, ERGIC2, RTN2, UBE3B, CCDC186, FUNDC1, MRPL33, CDK2AP1, ADGRF2P, UBR3, BRMS1L, FBXO11, TTC3, SPATA6L, TOM1L1, SGO2, CFAP263, PRKCZ, BCL2L2,
RUFY2, ZNF281, AGFG1, SUCO, IFT54, MARCHF8, PSME4, ZNF189, ZNF57, SMC5, TCF7L2, ZBTB43, CAPSL, FEZ2, UBTD2, SCML2, CDC42EP3, RARS2, SOS1, PTPDC1, LPP, ADAM33, USP27X, BNIP3, DHX36,
ZNF112, USP46, CHURC1, ROGDI, CUL3, CNIH4, CCDC6, CFAP36, OTX2-AS1, MUC7, USP15
